Disease: Oropharyngeal Dysphagia
Species: Homo sapiens
Database: DisGeNET, all sources
UMLS: C0267071
Class: Disease or Syndrome

Score 0.3 or more (4):
TSEN34, TSEN2, MEGF10, TSEN54

Score 0.1 to 0.3 (27):
- ADCY6 (adenylate cyclase 6)
- ASAH1 (N-acylsphingosine amidohydrolase 1)
- ATP2B3 (ATPase plasma membrane Ca2+ transporting 3)
- BMP4 (bone morphogenetic protein 4)
- CDH1 (cadherin 1)
- CTNNB1 (catenin beta 1)
- DLG1 (discs large MAGUK scaffold protein 1)
- DLX4 (distal-less homeobox 4)
- IRF6 (interferon regulatory factor 6)
- MSX1 (msh homeobox 1)
- EXOSC9 (exosome component 9)
- NECTIN1 (nectin cell adhesion molecule 1)
- CDKL5 (cyclin dependent kinase like 5)
- TAF1 (TATA-box binding protein associated factor 1)
- UBB (ubiquitin B)
- CNTNAP1 (contactin associated protein 1)
- TP63 (tumor protein p63)
- ARHGAP29 (Rho GTPase activating protein 29)
- RAI1 (retinoic acid induced 1)
- ADNP (activity dependent neuroprotector homeobox)
- NGLY1 (N-glycanase 1)
- GRHL3 (grainyhead like transcription factor 3)
- UBA5 (ubiquitin like modifier activating enzyme 5)
- NACC1 (nucleus accumbens associated 1)
- TANGO2 (transport and golgi organization 2 homolog)
- FLCN (folliculin)
- NPHP3-ACAD11 (NPHP3-ACAD11 readthrough (NMD candidate))

Score below 0.1, mostly text-mined (12):
- MCL1 (MCL1 apoptosis regulator, BCL2 family member)
- TAC1 (tachykinin precursor 1)
- TRPV1 (transient receptor potential cation channel subfamily V member 1)
- TRPM8 (transient receptor potential cation channel subfamily M member 8)
- ASIC1 (acid sensing ion channel subunit 1)
- APOE (apolipoprotein E)
- NT5E (5'-nucleotidase ecto)
- TYRP1 (tyrosinase related protein 1)
- TRPA1 (transient receptor potential cation channel subfamily A member 1)
- ASIC3 (acid sensing ion channel subunit 3)
- TBPL1 (TATA-box binding protein like 1)
- COPD (Pulmonary disease, chronic obstructive, severe early-onset)
